Organism: Homo sapiens
Source: miEAA, HMDD precursor

microRNAs (69):
- hsa-mir-21
- hsa-mir-34a
- hsa-mir-331
- hsa-mir-34b
- hsa-mir-324
- hsa-mir-223
- hsa-mir-15a
- hsa-mir-196b
- hsa-mir-107
- hsa-mir-532
- hsa-mir-221
- hsa-mir-19a
- hsa-mir-19b-1
- hsa-mir-212
- hsa-mir-29a
- hsa-mir-650
- hsa-mir-146a
- hsa-mir-106b
- hsa-mir-20a
- hsa-mir-663b
- hsa-mir-155
- hsa-mir-148a
- hsa-mir-196a-2
- hsa-mir-92a-1
- hsa-mir-23b
- hsa-mir-24-1
- hsa-mir-16-2
- hsa-mir-130a
- hsa-mir-18a
- hsa-mir-181b-1
- hsa-mir-342
- hsa-mir-497
- hsa-mir-31
- hsa-mir-181c
- hsa-mir-363
- hsa-mir-103a-1
- hsa-mir-28
- hsa-mir-151a
- hsa-mir-181b-2
- hsa-mir-122
- hsa-mir-146b
- hsa-mir-15b
- hsa-mir-17
- hsa-mir-143
- hsa-mir-29b-1
- hsa-mir-195
- hsa-mir-640
- hsa-mir-708
- hsa-mir-125b-1
- hsa-mir-187
- hsa-mir-214
- hsa-mir-206
- hsa-mir-29b-2
- hsa-mir-34c
- hsa-mir-1206
- hsa-mir-484
- hsa-mir-22
- hsa-mir-181a-2
- hsa-mir-150
- hsa-mir-29c
- hsa-mir-16-1
- hsa-mir-125a
- hsa-mir-27b
- hsa-mir-125b-2
- hsa-mir-660
- hsa-mir-132
- hsa-mir-103a-2
- hsa-mir-186
- hsa-mir-222

microRNA set: Leukemia, Lymphocytic, Chronic, B-Cell
